Pinched bridge of nose
Homo sapiens, Enrichr library DisGeNET

Set type: genes associated with a disease
Resource: https://www.disgenet.org

Genes (23):
BMPR1B, GDF5, GJA1, HERC2, KCNJ6, MAGEL2, MED12, MKRN3, MKRN3-AS1, MMP2, NDN, NDP, NPAP1, PAX3, PORCN, PWAR1, PWRN1, SHH, SMARCA2, SNHG14, SNORD115-1, SNORD116-1, SNRPN
